Organism: Escherichia coli K-12
Source: Gene Ontology annotations
Aspect: molecular function
Evidence codes: IBA biological aspect of ancestor; IDA direct assay; IEA electronic annotation

Genes annotated directly (1):
- coaE: enables, IDA PMID:11292795; IEA; IBA

GO term: dephospho-CoA kinase activity
Catalysis of the reaction: 3'-dephospho-CoA + ATP = ADP + CoA + 2 H+.
Identifier: GO:0004140
Parent terms: is a kinase activity; is a phosphotransferase activity, alcohol group as acceptor
